Organism: Homo sapiens
Source: Enrichr library Virus-Host PPI P-HIPSTer 2020
Set type: human proteins that interact, or are predicted to interact, with a virus or viral protein
Resource: http://phipster.org/

Genes (23):
- ATM (ATM serine/threonine kinase)
- BRCA1 (BRCA1 DNA repair associated)
- BRD4 (bromodomain containing 4)
- BRDT (bromodomain testis associated)
- CDK2 (cyclin dependent kinase 2)
- CSNK2A1 (casein kinase 2 alpha 1)
- CTNNB1 (catenin beta 1)
- ELAVL1 (ELAV like RNA binding protein 1)
- FN1 (fibronectin 1)
- GRB2 (growth factor receptor bound protein 2)
- GSK3B (glycogen synthase kinase 3 beta)
- HSP90AA1 (heat shock protein 90 alpha family class A member 1)
- LRRK2 (leucine rich repeat kinase 2)
- SFN (stratifin)
- SRC (SRC proto-oncogene, non-receptor tyrosine kinase)
- STAT1 (signal transducer and activator of transcription 1)
- STAT3 (signal transducer and activator of transcription 3)
- YWHAB (tyrosine 3-monooxygenase/tryptophan 5-monooxygenase activation protein beta)
- YWHAE (tyrosine 3-monooxygenase/tryptophan 5-monooxygenase activation protein epsilon)
- YWHAG (tyrosine 3-monooxygenase/tryptophan 5-monooxygenase activation protein gamma)
- YWHAH (tyrosine 3-monooxygenase/tryptophan 5-monooxygenase activation protein eta)
- YWHAQ (tyrosine 3-monooxygenase/tryptophan 5-monooxygenase activation protein theta)
- YWHAZ (tyrosine 3-monooxygenase/tryptophan 5-monooxygenase activation protein zeta)

Gene list: Human papillomavirus 146 regulatory protein (gene: E2)
